# epidermal cell differentiation (GO:0009913)

Organism: Danio rerio
Source: FishEnrichr library GO Biological Process 2018
Set type: genes annotated to a Gene Ontology biological process

Genes (15):
foxi3b, foxi3a, casp3b, gcm2, ap1b1, capn12, svep1, tomt, pcdh15a, myo7aa, cdh23, pth1a, mib1, foxi1, casp3a
